# Leukemia_Carmel06_17genes

Organism: Homo sapiens
Source: GeneSigDB
Tissue: Leukemia
Study organism: Human
Platform: Custom cDNA Array
Source paper: PMID 16610948, Table31

Table 3. Pairwise expression pattern of genes discriminating LCA5 and LCA6 solutions of unexplained chronic fatigue. *Fold-differences (ò twofold) with respect to expression in Class 2 of each solution. Fold differences were determined from median normalized expression values for each class. ?? indicates up regulation and ? indicates down regulation. BF: Human complement factor B; CASK: Calcium/calmodulin-dependent serine protein kinase; FBX07: F-box protein 7; FCGR3A: Fc fragment of IgG  low affinity IIIa  receptor (CD16a); HSCARG: Hypothetical protein LOC57407; NFKB2: Nuclear Factor ?B2; PTCH2: Patched homolog 2; RLF: Rearranged L-myc fusion; SLC1A6: Solute carrier family 1 (high affinity aspartate/glutamate transporter)  member 6; TBR1: T-box  brain  1; TCL1A: T-cell leukemia/lymphoma 1A; THPO: Thrombopoietin; TRIM31: Tripartite motif-containing 31; VAC14: Vacuole 14 protein homolog; WHSC1: Wolf-Hirschhorn syndrome candidate 1; ZNF350: Zinc finger protein 350.

Genes (17):
- CASK (calcium/calmodulin dependent serine protein kinase)
- CFB (complement factor B)
- FBXO7 (F-box protein 7)
- FCGR3B (Fc gamma receptor IIIb)
- HSD11B1 (hydroxysteroid 11-beta dehydrogenase 1)
- NFKB2 (nuclear factor kappa B subunit 2)
- NMRAL1 (NmrA like redox sensor 1)
- NSD2 (nuclear receptor binding SET domain protein 2)
- PTCH2 (patched 2)
- RLF (RLF zinc finger)
- SLC1A6 (solute carrier family 1 member 6)
- TBR1 (T-box brain transcription factor 1)
- TCL1A (TCL1 family AKT coactivator A)
- THPO (thrombopoietin)
- TRIM31 (tripartite motif containing 31)
- VAC14 (VAC14 component of PIKFYVE complex)
- ZNF350 (zinc finger protein 350)
